# PMC4060771-170289.f1.pdf-162-ERN2 ERN2

Organism: Homo sapiens
Source: Enrichr library Rummagene kinases
Set type: gene sets mined from supplementary tables of open-access papers
Resource: https://rummagene.com/

Genes (46):
- ESR2 (estrogen receptor 2)
- F5 (coagulation factor V)
- ESYT2 (extended synaptotagmin 2)
- EXOSC4 (exosome component 4)
- F11R (F11 receptor)
- ESR1 (estrogen receptor 1)
- F2R (coagulation factor II thrombin receptor)
- ESPN (espin)
- ETFA (electron transfer flavoprotein subunit alpha)
- ERO1A (endoplasmic reticulum oxidoreductase 1 alpha)
- F13B (coagulation factor XIII B chain)
- ESAM (endothelial cell adhesion molecule)
- EVPL (envoplakin)
- EXT1 (exostosin glycosyltransferase 1)
- ESPL1 (extra spindle pole bodies like 1, separase)
- ETS1 (ETS proto-oncogene 1, transcription factor)
- EXOC1 (exocyst complex component 1)
- EVX1 (even-skipped homeobox 1)
- EXOC6B (exocyst complex component 6B)
- ESF1 (ESF1 nucleolar pre-rRNA processing protein)
- EXD2 (exonuclease 3'-5' domain containing 2)
- EYA3 (EYA transcriptional coactivator and phosphatase 3)
- ESRP1 (epithelial splicing regulatory protein 1)
- F11 (coagulation factor XI)
- ETF1 (eukaryotic translation termination factor 1)
- EYA4 (EYA transcriptional coactivator and phosphatase 4)
- ERRFI1 (ERBB receptor feedback inhibitor 1)
- ESRRA (estrogen related receptor alpha)
- EYA2 (EYA transcriptional coactivator and phosphatase 2)
- ESRRG (estrogen related receptor gamma)
- EXOC2 (exocyst complex component 2)
- ESCO1 (establishment of sister chromatid cohesion N-acetyltransferase 1)
- ETV6 (ETS variant transcription factor 6)
- F2 (coagulation factor II, thrombin)
- EXOC5 (exocyst complex component 5)
- EXO1 (exonuclease 1)
- EXPH5 (exophilin 5)
- EXOSC1 (exosome component 1)
- EXOC3 (exocyst complex component 3)
- F2RL2 (coagulation factor II thrombin receptor like 2)
- EVL (Enah/Vasp-like)
- F2RL1 (F2R like trypsin receptor 1)
- EYA1 (EYA transcriptional coactivator and phosphatase 1)
- ETNK2 (ethanolamine kinase 2)
- EXOG (exo/endonuclease G)
- EXOSC8 (exosome component 8)

Study: PMC4060771
